Foxf2
Mus musculus, miEAA, miRTarBase mature

microRNAs (12):
- mmu-miR-204-5p
- mmu-miR-211-5p
- mmu-miR-3097-3p
- mmu-miR-329-3p
- mmu-miR-343
- mmu-miR-362-3p
- mmu-miR-466f-3p
- mmu-miR-466q
- mmu-miR-467f
- mmu-miR-669c-3p
- mmu-miR-694
- mmu-miR-717
